# FAM71B

Organism: Homo sapiens
Source: miEAA, miRTarBase mature

microRNAs (7):
- hsa-miR-4316
- hsa-miR-4677-3p
- hsa-miR-4786-3p
- hsa-miR-4252
- hsa-miR-1294
- hsa-miR-6884-3p
- hsa-miR-370-5p
